Compounds and their targets, DrugCentral
Organism: Homo sapiens
Each line gives the genes, then the name.

NR3C1 (agonist; mechanism of action; pEC50 9.1; nuclear hormone receptor) -> flunisolide
NR3C1 (agonist; mechanism of action; pEC50 9.3; nuclear hormone receptor); ANXA1 (cytosolic other) -> triamcinolone acetonide
NR3C1 (agonist; mechanism of action; pIC50 10.12; nuclear hormone receptor); NR3C2 (pIC50 6.83; nuclear hormone receptor); PGR (pIC50 7.68; nuclear hormone receptor) -> fluticasone furoate
NR3C1 (agonist; mechanism of action; pIC50 8.07; nuclear hormone receptor); ANXA1 (cytosolic other) -> betamethasone
NR3C1 (agonist; mechanism of action; pKi 7.43; nuclear hormone receptor) -> ciclesonide
NR3C1 (agonist; mechanism of action; pKi 7.585; nuclear hormone receptor); ANXA1 (cytosolic other); PGR (nuclear hormone receptor) -> triamcinolone
NR3C1 (agonist; mechanism of action; pKi 8.347; nuclear hormone receptor) -> fluorometholone acetate
NR3C1 (agonist; mechanism of action; pKi 8.536; nuclear hormone receptor) -> diflorasone diacetate
NR3C1 (agonist; mechanism of action; pKi 8.622; nuclear hormone receptor) -> fluocinonide
NR3C1 (agonist; mechanism of action; pKi 8.695; nuclear hormone receptor) -> fludroxycortide
NR3C1 (agonist; mechanism of action; pKi 8.801; nuclear hormone receptor) -> fluorometholone
NR3C1 (agonist; mechanism of action; pKi 8.848; nuclear hormone receptor) -> fluocinolone acetonide
NR3C1 (agonist; mechanism of action; pKi 8.932; nuclear hormone receptor); ANXA1 (cytosolic other) -> desoximetasone
NR3C1 (agonist; mechanism of action; pKi 9.135; nuclear hormone receptor) -> halcinonide
NR3C1 (pEC50 8.2; nuclear hormone receptor); ANXA1 (cytosolic other); NR3C2 (agonist; mechanism of action; pIC50 9.92; nuclear hormone receptor) -> fludrocortisone acetate
NR3C1 (pIC50 4.74; nuclear hormone receptor); NR3C2 (antagonist; mechanism of action; pIC50 7; nuclear hormone receptor); PGR (pKi 4.7; nuclear hormone receptor) -> eplerenone
NR3C1 (pKi 6.077; nuclear hormone receptor); AR (agonist; mechanism of action; pEC50 9.66; nuclear hormone receptor); SHBG (pKd 8.43; secreted) -> methyltestosterone
NR3C1 (pKi 7.022; nuclear hormone receptor); SHBG (pKd 8.78; secreted) -> ethisterone
NR3C1 (pKi 7.764; nuclear hormone receptor); CYP2C19 (pIC50 5.523; enzyme) -> chlormadinone
NR3C2 (agonist; mechanism of action; nuclear hormone receptor) -> desoxycorticosterone acetate
NR3C2 (agonist; mechanism of action; pEC50 11; nuclear hormone receptor) -> desoxycorticosterone pivalate
NR3C2 (antagonist; mechanism of action; pIC50 10.5; nuclear hormone receptor); AR (pIC50 8.5; nuclear hormone receptor); PGR (agonist; mechanism of action; pEC50 10.5; nuclear hormone receptor) -> drospirenone
NR3C2 (antagonist; mechanism of action; pIC50 6.523; nuclear hormone receptor) -> canrenone
NR3C2 (pEC50 8.42; nuclear hormone receptor); SERPINA6 (pKi 6.28; secreted); SHBG (pKd 5.32; secreted) -> aldosterone
NTRK1 (agonist; mechanism of action; kinase); NGFR (agonist; mechanism of action; membrane receptor) -> cenegermin
NTRK1 (inhibitor; mechanism of action; pIC50 8.187; kinase); NTRK2 (inhibitor; mechanism of action; pIC50 8.092; kinase); NTRK3 (inhibitor; mechanism of action; pIC50 7.975; kinase) -> larotrectinib
ODC1 (inhibitor; mechanism of action; pKd 4.89; enzyme) -> eflornithine
OPRD1 (antagonist; pKi 9.04; gpcr); OPRM1 (antagonist; mechanism of action; pKi 8.95; gpcr) -> naldemedine
OPRK1 (agonist; pKi 7.26; gpcr); OPRM1 (agonist; mechanism of action; pKi 8.77; gpcr); OPRD1 (antagonist; mechanism of action; pKi 8.886; gpcr) -> eluxadoline
OPRK1 (pIC50 6.8; gpcr) -> flusalan
OPRM1 (agonist; mechanism of action; gpcr) -> anileridine
OPRM1 (agonist; mechanism of action; gpcr) -> difenoxin
OPRM1 (agonist; mechanism of action; gpcr) -> dihydrocodeine
OPRM1 (agonist; mechanism of action; gpcr) -> propiram
OPRM1 (agonist; mechanism of action; gpcr) -> remifentanil
OPRM1 (agonist; mechanism of action; gpcr); KCNH2 (pIC50 5.66; ion channel) -> levomethadyl acetate
OPRM1 (agonist; mechanism of action; pEC50 5.1; gpcr) -> tilidine
OPRM1 (agonist; mechanism of action; pEC50 8.5; gpcr); ABCB1 (pIC50 3.951; transporter) -> alfentanil
OPRM1 (agonist; mechanism of action; pIC50 7.167; gpcr); KCNA3 (pIC50 5.3; ion channel) -> diphenoxylate
OPRM1 (agonist; mechanism of action; pKi 6.14; gpcr); OPRK1 (agonist; pKi 4.59; gpcr); OPRD1 (agonist; pKi 4.28; gpcr) -> codeine
